TAF9
Homo sapiens, miEAA, NPInter mature

microRNAs (47):
- hsa-miR-142-3p
- hsa-miR-33a-3p
- hsa-miR-101-3p
- hsa-miR-103a-2-5p
- hsa-miR-770-5p
- hsa-miR-222-3p
- hsa-miR-519d-3p
- hsa-miR-372-3p
- hsa-miR-545-3p
- hsa-miR-548l
- hsa-miR-181a-3p
- hsa-miR-106a-3p
- hsa-miR-374a-3p
- hsa-miR-96-3p
- hsa-miR-338-3p
- hsa-miR-181c-3p
- hsa-miR-16-1-3p
- hsa-miR-543
- hsa-miR-361-3p
- hsa-miR-96-5p
- hsa-miR-586
- hsa-miR-3074-3p
- hsa-miR-181b-5p
- hsa-miR-183-3p
- hsa-miR-498-5p
- hsa-miR-4310
- hsa-miR-766-3p
- hsa-miR-570-3p
- hsa-miR-1284
- hsa-miR-582-3p
- hsa-miR-148b-3p
- hsa-miR-181d-5p
- hsa-miR-20b-3p
- hsa-miR-106b-3p
- hsa-miR-34a-3p
- hsa-miR-4307
- hsa-miR-889-3p
- hsa-miR-144-3p
- hsa-miR-526b-3p
- hsa-miR-107
- hsa-miR-4262
- hsa-miR-152-3p
- hsa-miR-487a-3p
- hsa-miR-93-3p
- hsa-miR-148a-3p
- hsa-miR-505-3p
- hsa-miR-5590-3p
